Gene set: peptidyl-serine phosphorylation
Species: Homo sapiens
Database: Harmonizome dataset GO Biological Process Annotations 2025
Description: The phosphorylation of peptidyl-serine to form peptidyl-O-phospho-L-serine. (Gene Ontology, GO_0018105)
Link: http://amigo.geneontology.org/amigo/term/GO:0018105
Set type: biological process
Association: gene-biological process associations from curated gene annotations
Measurement: association by literature curation

Genes (71):
- AKT1 (AKT serine/threonine kinase 1)
- ATM (ATM serine/threonine kinase)
- AURKA (aurora kinase A)
- BRSK1 (BR serine/threonine kinase 1)
- CAB39 (calcium binding protein 39)
- CAMK2D (calcium/calmodulin dependent protein kinase II delta)
- CDK1 (cyclin dependent kinase 1)
- CDK2 (cyclin dependent kinase 2)
- CDK5 (cyclin dependent kinase 5)
- CDK5R1 (cyclin dependent kinase 5 regulatory subunit 1)
- CLSPN (claspin)
- CRIPTO3 (cripto, EGF-CFC family member 3)
- DYRK1A (dual specificity tyrosine phosphorylation regulated kinase 1A)
- ERN1 (endoplasmic reticulum to nucleus signaling 1)
- FPGT-TNNI3K (FPGT-TNNI3K readthrough)
- GRK2 (G protein-coupled receptor kinase 2)
- GSK3B (glycogen synthase kinase 3 beta)
- HIPK2 (homeodomain interacting protein kinase 2)
- HIPK3 (homeodomain interacting protein kinase 3)
- IKBKB (inhibitor of nuclear factor kappa B kinase subunit beta)
- LMTK2 (lemur tail kinase 2)
- LRRK2 (leucine rich repeat kinase 2)
- MAP2K2 (mitogen-activated protein kinase kinase 2)
- MAP3K10 (mitogen-activated protein kinase kinase kinase 10)
- MAP3K12 (mitogen-activated protein kinase kinase kinase 12)
- MAP3K13 (mitogen-activated protein kinase kinase kinase 13)
- MAP4K1 (mitogen-activated protein kinase kinase kinase kinase 1)
- MAPK1 (mitogen-activated protein kinase 1)
- MAPK12 (mitogen-activated protein kinase 12)
- MAPK13 (mitogen-activated protein kinase 13)
- MAPK14 (mitogen-activated protein kinase 14)
- MAPK8 (mitogen-activated protein kinase 8)
- MAPKAPK2 (MAPK activated protein kinase 2)
- MAPKAPK3 (MAPK activated protein kinase 3)
- MARK2 (microtubule affinity regulating kinase 2)
- MARK3 (microtubule affinity regulating kinase 3)
- MKNK1 (MAPK interacting serine/threonine kinase 1)
- MORC3 (MORC family CW-type zinc finger 3)
- NEK6 (NIMA related kinase 6)
- PCK1 (phosphoenolpyruvate carboxykinase 1)
- PDK3 (pyruvate dehydrogenase kinase 3)
- PIKFYVE (phosphoinositide kinase, FYVE-type zinc finger containing)
- PINK1 (PTEN induced kinase 1)
- PKD1 (polycystin 1, transient receptor potential channel interacting)
- PLK1 (polo like kinase 1)
- PLK2 (polo like kinase 2)
- PRKCA (protein kinase C alpha)
- PRKCD (protein kinase C delta)
- PRKCE (protein kinase C epsilon)
- PRKD1 (protein kinase D1)
- PRKD2 (protein kinase D2)
- PRKDC (protein kinase, DNA-activated, catalytic subunit)
- PRKX (protein kinase cAMP-dependent X-linked catalytic subunit)
- RIPK1 (receptor interacting serine/threonine kinase 1)
- ROCK1 (Rho associated coiled-coil containing protein kinase 1)
- RPS6KB1 (ribosomal protein S6 kinase B1)
- SERPINA2 (serpin family A member 2 (gene/pseudogene))
- SMG1 (SMG1 nonsense mediated mRNA decay associated PI3K related kinase)
- SRPK2 (SRSF protein kinase 2)
- STK39 (serine/threonine kinase 39)
- STK4 (serine/threonine kinase 4)
- TAF1 (TATA-box binding protein associated factor 1)
- TBK1 (TANK binding kinase 1)
- TGFBR1 (transforming growth factor beta receptor 1)
- TLK2 (tousled like kinase 2)
- TNKS (tankyrase)
- TOP1 (DNA topoisomerase I)
- TTBK1 (tau tubulin kinase 1)
- TTBK2 (tau tubulin kinase 2)
- UHMK1 (U2AF homology motif kinase 1)
- ULK1 (unc-51 like autophagy activating kinase 1)
